# coronary disease; coronary heart disease; inflammation; insulin resistance

Organism: Homo sapiens
Source: Harmonizome dataset GAD Gene-Disease Associations
Set type: disease
Association: gene-disease associations curated from genetic association studies
Measurement: genetic association by data aggregation from genome-wide association and other genetic association studies

disease cluster belonging to disease group cardiovascular (Genetic Association Database)

Genes (59):
- ABCG5 (ATP binding cassette subfamily G member 5)
- PLTP (phospholipid transfer protein)
- NOS3 (nitric oxide synthase 3)
- ADIPOQ (adiponectin, C1Q and collagen domain containing)
- NR1H2 (nuclear receptor subfamily 1 group H member 2)
- NR1H4 (nuclear receptor subfamily 1 group H member 4)
- SCARB1 (scavenger receptor class B member 1)
- NAXE (NAD(P)HX epimerase)
- LIPC (lipase C, hepatic type)
- APOA1 (apolipoprotein A1)
- PPARG (peroxisome proliferator activated receptor gamma)
- SELE (selectin E)
- KDSR (3-ketodihydrosphingosine reductase)
- LCAT (lecithin-cholesterol acyltransferase)
- ABCC6 (ATP binding cassette subfamily C member 6)
- APOA5 (apolipoprotein A5)
- PPARD (peroxisome proliferator activated receptor delta)
- LIPG (lipase G, endothelial type)
- RXRG (retinoid X receptor gamma)
- CAV1 (caveolin 1)
- APOA2 (apolipoprotein A2)
- APOF (apolipoprotein F)
- IL6 (interleukin 6)
- CETP (cholesteryl ester transfer protein)
- CLU (clusterin)
- PON1 (paraoxonase 1)
- CRP (C-reactive protein)
- RXRA (retinoid X receptor alpha)
- ABCB11 (ATP binding cassette subfamily B member 11)
- APOC3 (apolipoprotein C3)
- CYP27A1 (cytochrome P450 family 27 subfamily A member 1)
- ABCB4 (ATP binding cassette subfamily B member 4)
- LEPR (leptin receptor)
- PON3 (paraoxonase 3)
- ANGPTL3 (angiopoietin like 3)
- INSR (insulin receptor)
- APOE (apolipoprotein E)
- LIPE (lipase E, hormone sensitive type)
- ABCA7 (ATP binding cassette subfamily A member 7)
- APOD (apolipoprotein D)
- SELP (selectin P)
- APOC4 (apolipoprotein C4)
- APOB (apolipoprotein B)
- IRS1 (insulin receptor substrate 1)
- PDZK1 (PDZ domain containing 1)
- TRPM3 (transient receptor potential cation channel subfamily M member 3)
- NR1H3 (nuclear receptor subfamily 1 group H member 3)
- MTTP (microsomal triglyceride transfer protein)
- APOL1 (apolipoprotein L1)
- LPL (lipoprotein lipase)
- OR2F2 (olfactory receptor family 2 subfamily F member 2)
- SAA4 (serum amyloid A4, constitutive)
- NPC1L1 (NPC1 like intracellular cholesterol transporter 1)
- CUBN (cubilin)
- ZNF568 (zinc finger protein 568)
- ABCA1 (ATP binding cassette subfamily A member 1)
- PPARA (peroxisome proliferator activated receptor alpha)
- CTSD (cathepsin D)
- RETN (resistin)
